Organism: Schizosaccharomyces pombe
Source: Gene Ontology annotations
Aspect: molecular function
Evidence codes: EXP inferred from experiment; HDA high-throughput direct assay; IBA biological aspect of ancestor; IDA direct assay; IEA electronic annotation; IMP mutant phenotype; ISM sequence model; ISS sequence or structural similarity

Genes annotated directly (81):
- cbf11 (DNA-binding transcription factor, CBF1/Su(H)/LAG-1 family Cbf11): enables, IDA PMID:19101542; IDA PMID:21858190; IDA PMID:23555033; IEA; 1 more
- adn2 (transcription factor): enables, HDA (has input SPOM_SPAC1039.02) PMID:40015273; HDA (has input pma1) PMID:40015273; HDA (has input sir1) PMID:40015273; HDA (has input igo1) PMID:40015273; 187 more
- sre1 (transcription factor Sre1): enables, IDA PMID:16537923; IDA PMID:22017871; HDA (has input SPOM_SPNCRNA.1138) PMID:40015273; IBA
- teb1 (Myb family telomere binding protein): enables, HDA PMID:40015273; HDA (has input ssa1) PMID:40015273; HDA (has input upf3) PMID:40015273; HDA (has input rrp1) PMID:40015273; 57 more
- deb1 (DNA-binding transcription factor Deb1/Rdp1): enables, IDA PMID:11073995; HDA PMID:40015273; HDA (has input byr3) PMID:40015273; HDA (has input ntr1) PMID:40015273; 140 more
- grt1 (transcription factor Grt1): enables, HDA (has input SPOM_SPAC1039.02) PMID:40015273; HDA (has input SPOM_SPAC26F1.11) PMID:40015273; HDA (has input arc3) PMID:40015273; HDA (has input SPOM_SPBC1778.09) PMID:40015273; 3 more
- fil1 (zf-GATA type transcription factor): enables, HDA (has input SPOM_SPAC2F3.07C) PMID:40015273; HDA (has input sut1) PMID:40015273; HDA (has input mug115) PMID:40015273; HDA (has input SPOM_SPAC56F8.15) PMID:40015273; 13 more
- res2 (MBF transcription factor complex subunit Res2): contributes to, IDA PMID:7926774; IBA | enables, IDA PMID:30635289; HDA (has input pds5) PMID:40015273; HDA (has input srw1) PMID:40015273; HDA (has input klp8) PMID:40015273; 57 more
- phx1 (DNA-binding transcription factor, stationary phase-specific Phx1): enables, IDA PMID:22646093; EXP (occurs in euchromatin; part of regulation of gene expression) PMID:39747188; HDA PMID:40015273; HDA (has input ppk1) PMID:40015273; 71 more
- mca1 (transcription factor): enables, EXP (occurs in euchromatin; part of regulation of gene expression) PMID:39747188; HDA (has input gti1) PMID:40015273; HDA (has input rsm19) PMID:40015273; HDA (has input tif313) PMID:40015273; 39 more
- prt1 (transcription factor): enables, HDA (has input rrp1) PMID:40015273; HDA (has input tco1) PMID:40015273; HDA (has input SPOM_SPAC17G6.03) PMID:40015273; HDA (has input plb1) PMID:40015273; 32 more
- rep1 (MBF transcription factor activator Rep1): enables, EXP PMID:17927811
- toe1 (protein toe1): enables, HDA (has input tna1) PMID:40015273; HDA (has input urg2) PMID:40015273; HDA (has input urg3) PMID:40015273; HDA (has input urg1) PMID:40015273; 89 more
- php5 (CCAAT-binding factor complex histone fold subunit Php5): enables, EXP (occurs in pericentric heterochromatin) PMID:39747188; EXP (occurs in mating-type region heterochromatin) PMID:39747188; HDA (has input pma1) PMID:40015273; HDA (has input SPOM_SPAC17A2.10C) PMID:40015273; 31 more
- klf1 (DNA-binding transcription factor, zf-fungal binuclear cluster type Klf1): enables, EXP (occurs in euchromatin; part of regulation of gene expression) PMID:39747188; HDA (has input mmf2) PMID:40015273; HDA (has input atg12) PMID:40015273; HDA (has input pub3) PMID:40015273; 6 more
- SPOM_SPBC16G5.17 (transcription factor): enables, HDA PMID:40015273; HDA (has input SPOM_SPAC11D3.16C) PMID:40015273; HDA (has input SPOM_SPAC13C5.04) PMID:40015273; HDA (has input tco1) PMID:40015273; 63 more
- php2 (CCAAT-binding factor complex subunit Php2): enables, IDA PMID:16963626; IMP PMID:1899284; EXP (occurs in pericentric heterochromatin) PMID:39747188; EXP (occurs in mating-type region heterochromatin) PMID:39747188; 33 more
- SPOM_SPAC11D3.17 (DNA-binding transcription factor, zf-fungal binuclear cluster type): enables, HDA (has input mmf2) PMID:40015273; HDA (has input mam4) PMID:40015273; HDA (has input caa1) PMID:40015273; HDA (has input SPOM_SPAC10F6.14C) PMID:40015273; 48 more
- loz1 (zf-C2H2 type transcription factor): enables, IDA PMID:24003116; HDA (has input srp14) PMID:40015273; HDA (has input SPOM_SPAC1F12.10C) PMID:40015273; HDA (has input mug108) PMID:40015273; 23 more
- reb1 (RNA polymerase I transcription termination factor/ RNA polymerase II transcription factor Reb1): enables, IDA PMID:21118960; HDA PMID:40015273; HDA (has input SPOM_SPAC11D3.01C) PMID:40015273; HDA (has input SPOM_SPAC11D3.02C) PMID:40015273; 23 more
- SPOM_SPBC56F2.05C (transcription factor): enables, HDA (has input SPOM_SPAC1327.01C) PMID:40015273; HDA (has input sld3) PMID:40015273; HDA (has input SPOM_SPAC26H5.07C) PMID:40015273; HDA (has input adh4) PMID:40015273; 24 more
- thi5 (DNA-binding transcription factor Thi5): enables, HDA (has input bsu1) PMID:40015273; HDA (has input thi9) PMID:40015273; HDA (has input SPOM_SPATRNAMET.02) PMID:40015273; HDA (has input any1) PMID:40015273; 17 more
- sak1 (DNA-binding transcription factor Sak1): enables, HDA (has input etd1) PMID:40015273; HDA (has input pma1) PMID:40015273; HDA (has input ppk1) PMID:40015273; HDA (has input SPOM_SPAC110.06) PMID:40015273; 183 more
- atf1 (Atf-CREB family transcription factor Atf1): enables, IDA PMID:15164362; IDA PMID:15448137; IDA PMID:24696293; EXP (occurs in mating-type region heterochromatin; part of positive regulation of heterochromatin formation) PMID:39747188; 241 more
- res1 (MBF transcription factor complex subunit Res1): contributes to, IDA PMID:7916653; IBA | enables, HDA (has input pds5) PMID:40015273; HDA (has input srw1) PMID:40015273; HDA (has input klp8) PMID:40015273; HDA (has input cdt2) PMID:40015273; 70 more
- SPOM_SPAC3F10.12C (transcription factor): enables, HDA (has input SPOM_SPAC24B11.14) PMID:40015273; HDA (has input tif5) PMID:40015273; HDA (has input fas1) PMID:40015273; HDA (has input wis4) PMID:40015273; 23 more
- ntu2 (membrane-tethered transcription factor): enables, HDA (has input tna1) PMID:40015273; HDA (has input SPOM_SPAC56F8.15) PMID:40015273; HDA (has input pfl2) PMID:40015273; HDA (has input SPOM_SPAPB15E9.02C) PMID:40015273; 4 more
- rsv1 (DNA-binding transcription repressor Rsv1): enables, EXP PMID:17927811; IBA; IEA
- sfp1 (transcription factor Sfp1): enables, HDA (has input plb1) PMID:40015273; HDA (has input SPOM_SPAC26F1.11) PMID:40015273; HDA (has input pfl2) PMID:40015273; HDA (has input SPOM_SPBC1271.10C) PMID:40015273; 9 more
- hsf1 (DNA-binding transcription factor Hsf1): enables, IDA PMID:17347150; IDA PMID:1986225; HDA PMID:40015273; HDA (has input pma1) PMID:40015273; 122 more
- yox1 (MBF complex corepressor Yox1): enables, IDA PMID:30635289; IBA
- ace2 (DNA-binding transcription factor Ace2): enables, IDA PMID:16678171; HDA (has input gta2) PMID:40015273; HDA (has input SPOM_SPAC343.20) PMID:40015273; HDA (has input mid2) PMID:40015273; 5 more
- SPOM_SPCC320.03 (transcription factor): enables, HDA (has input pma1) PMID:40015273; HDA (has input pdc101) PMID:40015273; HDA (has input SPOM_SPAC1F8.08) PMID:40015273; HDA (has input SPOM_SPAC25B8.12C) PMID:40015273; 19 more
- pho7 (transcription factor Pho1): enables, IMP (happens during cellular response to phosphate starvation) PMID:23231582; EXP PMID:28811350; IDA PMID:29414789; HDA PMID:40015273; 88 more
- sep1 (DNA-binding forkhead transcription factor Sep1): enables, IDA PMID:15195092; IDA PMID:18057023; HDA (has input pun1) PMID:40015273; HDA (has input mde6) PMID:40015273; 28 more
- cbf12 (DNA-binding transcription factor, CBF1/Su(H)/LAG-1 family Cbf12): enables, IDA PMID:19101542; IMP PMID:21858190; IDA PMID:23555033; IEA; 1 more
- SPOM_SPCC965.10 (transcription factor): enables, HDA (has input SPOM_SPAC212.07C) PMID:40015273; HDA (has input SPOM_SPNCRNA.359) PMID:40015273
- SPOM_SPBC1773.12 (transcription factor): enables, HDA (has input dal52) PMID:40015273
- hsr1 (DNA-binding transcription factor Hsr1): enables, HDA (has input SPOM_SPAC1039.02) PMID:40015273; HDA (has input pma1) PMID:40015273; HDA (has input ppk1) PMID:40015273; HDA (has input SPOM_SPAC110.06) PMID:40015273; 79 more
- prz1 (calcineurin-responsive transcription factor Prz1): enables, IDA PMID:16928959; IDA PMID:20018864; HDA PMID:40015273; HDA (has input SPOM_SPAC18B11.03C) PMID:40015273; 48 more
- SPOM_SPAC3H8.08C (transcription factor): enables, HDA (has input tco1) PMID:40015273; HDA (has input SPOM_SPAC17G6.03) PMID:40015273; HDA (has input SPOM_SPAC186.02C) PMID:40015273; HDA (has input its3) PMID:40015273; 45 more
- fep1 (Fe-sensing transcription factor Fep1): enables, IDA PMID:11956219; IDA PMID:12888492; IDA PMID:15866870; IDA PMID:16963626; 159 more
- ntu1 (regulatory protein ntu1): enables, HDA (has input tna1) PMID:40015273; HDA (has input urg2) PMID:40015273; HDA (has input urg3) PMID:40015273; HDA (has input SPOM_SPAC56F8.15) PMID:40015273; 6 more
- ams2 (GATA-type transcription factor Ams2): enables, EXP PMID:17452352; HDA PMID:40015273; HDA (has input rga10) PMID:40015273; HDA (has input SPOM_SPAC1565.03) PMID:40015273; 46 more
- pap1 (DNA-binding transcription factor, oxidative stress-responsive Pap1/Caf3): enables, IDA PMID:11017199; IDA PMID:1448080; IDA PMID:1899230; HDA (has input SPOM_SPAC750.01) PMID:40015273; 13 more
- toe2 (protein toe2): enables, HDA (has input pma1) PMID:40015273; HDA (has input gwt1) PMID:40015273; HDA (has input SPOM_SPAC17A2.10C) PMID:40015273; HDA (has input SPOM_SPAC17A2.11) PMID:40015273; 60 more
- mbx1 (DNA-binding transcription factor, MADS-box Mbx1): enables, IDA PMID:18057023; IBA
- gsf1 (protein gsf1): enables, EXP (occurs in euchromatin; part of regulation of gene expression) PMID:39747188; HDA (has input sfp1) PMID:40015273; HDA (has input SPOM_SPAC17C9.11C) PMID:40015273; HDA (has input scs22) PMID:40015273; 72 more
- atf31 (DNA-binding transcription factor Atf31): enables, EXP PMID:17927811; IBA; IEA
- SPOM_SPCC777.02 (transcription factor): enables, HDA (has input fmd3) PMID:40015273; HDA (has input SPOM_SPCC777.02) PMID:40015273; HDA (has input SPOM_SPCC777.03C) PMID:40015273; HDA (has input dip5) PMID:40015273
- SPOM_SPAC2H10.01 (transcription factor): enables, HDA (has input SPOM_SPAC26F1.11) PMID:40015273; HDA (has input SPOM_SPAC27D7.11C) PMID:40015273; HDA (has input eta2) PMID:40015273; HDA (has input pfl2) PMID:40015273; 10 more
- atf21 (Atf-CREB family transcription factor Atf21): enables, EXP PMID:17927811; IBA; IEA
- rst2 (DNA-binding transcription factor, glucose starvation sensing, Rst2): enables, IDA PMID:10982411; IDA PMID:11739717; IDA PMID:24155978; HDA (has input SPOM_SPAC1039.02) PMID:40015273; 147 more
- toe4 (transcription factor): enables, HDA (has input SPOM_SPNCRNA.933) PMID:40015273; HDA (has input SPOM_SPNCRNA.935) PMID:40015273
- mat1-Mc (M-specific transcription factor Mc): enables, IDA PMID:10867006; IDA PMID:9233811; IBA
- SPOM_SPAC3C7.04 (transcription factor): enables, HDA (has input SPOM_SPAC186.02C) PMID:40015273; HDA (has input SPOM_SPNCRNA.96) PMID:40015273
- cdc10 (DNA-binding transcription factor, MBF transcription factor complex subunit Cdc10): contributes to, IDA PMID:7916653; IDA PMID:7926774; IBA | enables, IDA PMID:1734281; HDA (has input cdt2) PMID:40015273; HDA (has input psc3) PMID:40015273; HDA (has input rho1) PMID:40015273; 44 more
- SPOM_SPCC417.09C (transcription factor): enables, HDA (has input SPOM_SPCC417.11C) PMID:40015273; HDA (has input SPOM_SPCC417.12) PMID:40015273
- adn3 (transcription factor Adn3): enables, HDA PMID:40015273; HDA (has input SPOM_SPAC1039.02) PMID:40015273; HDA (has input pma1) PMID:40015273; HDA (has input igo1) PMID:40015273; 150 more
- map1 (DNA-binding transcription factor, MADS-box Map1): enables, EXP (occurs in euchromatin; part of regulation of gene expression) PMID:39747188; IBA
- zas1 (transcription regulator Zas1): enables, HDA PMID:40015273; HDA (has input ank1) PMID:40015273; HDA (has input pyp3) PMID:40015273; HDA (has input cip2) PMID:40015273; 123 more
- fkh2 (DNA-binding forkhead transcription factor Fkh2): enables, IDA PMID:18057023; IDA PMID:18059475; IDA PMID:26804917; HDA (has input SPOM_SPAC1071.09C) PMID:40015273; 70 more
- mei4 (DNA-binding forkhead transcription factor, meiotic Mei4): enables, IDA PMID:10747048; IDA PMID:17804800; EXP PMID:17927811; IDA PMID:26804917; 3 more
- ste11 (DNA-binding transcription factor Ste11): enables, EXP PMID:10908327; IDA PMID:10982411; IDA PMID:1657709; HDA (has input ste4) PMID:40015273; 11 more
- php3 (CCAAT-binding factor complex subunit Php3): enables, EXP (occurs in pericentric heterochromatin) PMID:39747188; EXP (occurs in mating-type region heterochromatin) PMID:39747188; HDA PMID:40015273; HDA (has input psu1) PMID:40015273; 274 more
- cuf1 (Cu-sensing transcription factor Cuf1): enables, IDA PMID:10593913; IDA (happens during cellular response to copper ion starvation) PMID:10593913; IDA PMID:12578838; EXP (occurs in euchromatin; part of regulation of gene expression) PMID:39747188; 3 more
- pcr1 (DNA-binding transcription factor Pcr1): enables, IDA PMID:15448137; EXP (occurs in mating-type region heterochromatin; part of positive regulation of heterochromatin formation) PMID:39747188; HDA PMID:40015273; HDA (has input SPOM_SPAC1039.02) PMID:40015273; 150 more
- toe3 (transcription factor): enables, HDA PMID:40015273; HDA (has input SPOM_SPAC11D3.06) PMID:40015273; HDA (has input SPOM_SPAC13C5.04) PMID:40015273; HDA (has input rad50) PMID:40015273; 76 more
- zip1 (DNA-binding transcription factor Zip1): enables, EXP (occurs in euchromatin; part of regulation of gene expression) PMID:39747188; HDA PMID:40015273; HDA (has input sir1) PMID:40015273; HDA (has input nhp2) PMID:40015273; 35 more
- esc1 (transcription factor Esc1): enables, HDA (has input dbl4) PMID:40015273; HDA (has input tps1) PMID:40015273; HDA (has input mug8) PMID:40015273; HDA (has input tif212) PMID:40015273; 25 more
- cuf2 (Cu metalloregulatory transcription factor Cuf2): enables, ISS
- SPOM_SPAC1327.01C (transcription factor): enables, HDA (has input pma1) PMID:40015273; HDA (has input SPOM_SPAC26F1.11) PMID:40015273; HDA (has input pfl2) PMID:40015273; HDA (has input pof15) PMID:40015273; 17 more
- fhl1 (DNA-binding forkhead transcription factor for ribosomal proteins Fhl1): enables, HDA PMID:40015273; HDA (has input psu1) PMID:40015273; HDA (has input SPOM_SPAC1002.20) PMID:40015273; HDA (has input tif1) PMID:40015273; 329 more
- SPOM_SPBC1773.16C (transcription factor): enables, HDA (has input SPOM_SPBC1773.12) PMID:40015273; HDA (has input SPOM_SPBC1773.13) PMID:40015273; HDA (has input arg7) PMID:40015273; HDA (has input dal52) PMID:40015273
- rsv2 (DNA-binding transcription factor Rsv2): enables, EXP PMID:17927811; EXP (occurs in euchromatin; part of regulation of gene expression) PMID:39747188; HDA PMID:40015273; HDA (has input snf21) PMID:40015273; 26 more
- prr1 (stress-responsive DNA-binding transcription factor Prr1): enables, IDA PMID:11129048; HDA (has input psu1) PMID:40015273; HDA (has input SPOM_SPAC1002.20) PMID:40015273; HDA (has input SPOM_SPAC1039.02) PMID:40015273; 127 more
- scr1 (DNA-binding transcription repressor, glucose sensing, Scr1): enables, HDA (has input dop1) PMID:40015273; HDA (has input mug146) PMID:40015273; HDA (has input ght6) PMID:40015273; HDA (has input SPOM_SPCC191.10) PMID:40015273; 4 more
- SPOM_SPAC11D3.11C (Zn(II)2Cys6 transcription factor domain-containing protein): enables, HDA (has input SPOM_SPNCRNA.1138) PMID:40015273
- gaf1 (DNA-binding transcription factor, nutrient sensing, zf-GATA-type Gaf1): enables, IDA PMID:10438147; EXP (occurs in euchromatin; part of regulation of gene expression) PMID:39747188; IDA PMID:9714831; IBA; 1 more
- nrm1 (protein nrm1): enables, IDA PMID:30635289
- moc3 (DNA-binding transcription factor Moc3): enables, EXP (occurs in pericentric heterochromatin) PMID:39747188; EXP (occurs in mating-type region heterochromatin) PMID:39747188; HDA (has input pma1) PMID:40015273; HDA (has input SPOM_SPAC17A2.10C) PMID:40015273; 42 more

Genes annotated directly: enables, ISM (7):
cha4 SPOM_SPAC1F7.11C SPOM_SPAC25B8.11 SPOM_SPBC1348.12 SPOM_SPBC530.11C SPOM_SPCC757.04 thi1

Genes annotated directly: enables, IBA (5):
- sre2 (membrane-tethered transcription factor)
- mbx2 (MADS-box transcription factor)
- whi5 (cell cycle transcriptional repressor Whi5)
- mat3-Mc (mating type M-specific HMG-box DNA-binding transcription factor Mc at silenced MAT3 locus)
- ssn6 (transcriptional corepressor Ssn6)

GO term: RNA polymerase II cis-regulatory region sequence-specific DNA binding
Binding to a specific upstream regulatory DNA sequence (transcription factor recognition sequence or binding site) located in cis relative to the transcription start site (i.e., on the same strand of DNA) of a gene transcribed by RNA polymerase II.
Identifier: GO:0000978
Parent terms: is a RNA polymerase II transcription regulatory region sequence-specific DNA binding; is a cis-regulatory region sequence-specific DNA binding
Child terms with annotated genes: RNA polymerase II cis-regulatory region sequence-specific DNA binding, bending (2)
